calcium- and calmodulin-dependent protein kinase complex
Bos taurus, Gene Ontology annotations

An enzyme complex which in eukaryotes is composed of four different chains: alpha, beta, gamma, and delta. The different isoforms assemble into homo- or heteromultimeric holoenzymes composed of 8 to 12 subunits. Catalyzes the phosphorylation of proteins to O-phosphoproteins.

Identifier: GO:0005954
Synonyms: calcium/calmodulin-dependent protein kinase complex; CAMK2
Parent terms: is a intracellular protein-containing complex; is a catalytic complex
Aspect: cellular component
Evidence codes: IEA electronic annotation

Genes annotated directly (2):
- CAMK1G (calcium/calmodulin dependent protein kinase IG): part of, IEA
- CAMK2A (calcium/calmodulin dependent protein kinase II alpha): part of, IEA
